Organism: Mus musculus
Source: Mouse Genome Informatics, Mammalian Phenotype annotations of single-gene genotypes

Genes whose perturbation gives this phenotype (1):
- Mrtfa (myocardin related transcription factor A): Mrtfa<tm1Swm>/Mrtfa<tm1Swm> PMID:16847333; Mrtfa<tm1Eno>/Mrtfa<tm1Eno> PMID:16847332

Phenotype: pale mammary gland
loss of the normal reddish-pink color of mammary gland tissue
Identifier: MP:0013719
Parent terms: is a abnormal mammary gland morphology
